Respiratory Electron Transport R-HSA-611105
Homo sapiens, Enrichr library Reactome 2022

Set type: genes taking part in a curated pathway
Resource: https://reactome.org/download-data

Genes (90):
- ACAD9 (acyl-CoA dehydrogenase family member 9)
- CCNI (cyclin I)
- COA1 (cytochrome c oxidase assembly factor 1)
- COQ10A (coenzyme Q10A)
- COQ10B (coenzyme Q10B)
- COX14 (cytochrome c oxidase assembly factor COX14)
- COX16 (cytochrome c oxidase assembly factor COX16)
- COX18 (cytochrome c oxidase assembly factor COX18)
- COX19 (cytochrome c oxidase assembly factor COX19)
- COX20 (cytochrome c oxidase assembly factor COX20)
- COX4I1 (cytochrome c oxidase subunit 4I1)
- COX5A (cytochrome c oxidase subunit 5A)
- COX5B (cytochrome c oxidase subunit 5B)
- COX6A1 (cytochrome c oxidase subunit 6A1)
- COX6B1 (cytochrome c oxidase subunit 6B1)
- COX6C (cytochrome c oxidase subunit 6C)
- COX7A2L (cytochrome c oxidase subunit 7A2 like)
- COX7B (cytochrome c oxidase subunit 7B)
- COX7C (cytochrome c oxidase subunit 7C)
- COX8A (cytochrome c oxidase subunit 8A)
- CYCS (cytochrome c, somatic)
- ECSIT (ECSIT signaling integrator)
- ETFA (electron transfer flavoprotein subunit alpha)
- ETFB (electron transfer flavoprotein subunit beta)
- ETFDH (electron transfer flavoprotein dehydrogenase)
- LRPPRC (leucine rich pentatricopeptide repeat containing)
- NDUFA1 (NADH:ubiquinone oxidoreductase subunit A1)
- NDUFA10 (NADH:ubiquinone oxidoreductase subunit A10)
- NDUFA11 (NADH:ubiquinone oxidoreductase subunit A11)
- NDUFA12 (NADH:ubiquinone oxidoreductase subunit A12)
- NDUFA13 (NADH:ubiquinone oxidoreductase subunit A13)
- NDUFA2 (NADH:ubiquinone oxidoreductase subunit A2)
- NDUFA3 (NADH:ubiquinone oxidoreductase subunit A3)
- NDUFA5 (NADH:ubiquinone oxidoreductase subunit A5)
- NDUFA6 (NADH:ubiquinone oxidoreductase subunit A6)
- NDUFA7 (NADH:ubiquinone oxidoreductase subunit A7)
- NDUFA8 (NADH:ubiquinone oxidoreductase subunit A8)
- NDUFA9 (NADH:ubiquinone oxidoreductase subunit A9)
- NDUFAB1 (NADH:ubiquinone oxidoreductase subunit AB1)
- NDUFAF1 (NADH:ubiquinone oxidoreductase complex assembly factor 1)
- NDUFAF2 (NADH:ubiquinone oxidoreductase complex assembly factor 2)
- NDUFAF3 (NADH:ubiquinone oxidoreductase complex assembly factor 3)
- NDUFAF4 (NADH:ubiquinone oxidoreductase complex assembly factor 4)
- NDUFAF5 (NADH:ubiquinone oxidoreductase complex assembly factor 5)
- NDUFAF6 (NADH:ubiquinone oxidoreductase complex assembly factor 6)
- NDUFAF7 (NADH:ubiquinone oxidoreductase complex assembly factor 7)
- NDUFB1 (NADH:ubiquinone oxidoreductase subunit B1)
- NDUFB10 (NADH:ubiquinone oxidoreductase subunit B10)
- NDUFB11 (NADH:ubiquinone oxidoreductase subunit B11)
- NDUFB2 (NADH:ubiquinone oxidoreductase subunit B2)
- NDUFB3 (NADH:ubiquinone oxidoreductase subunit B3)
- NDUFB4 (NADH:ubiquinone oxidoreductase subunit B4)
- NDUFB5 (NADH:ubiquinone oxidoreductase subunit B5)
- NDUFB6 (NADH:ubiquinone oxidoreductase subunit B6)
- NDUFB7 (NADH:ubiquinone oxidoreductase subunit B7)
- NDUFB8 (NADH:ubiquinone oxidoreductase subunit B8)
- NDUFB9 (NADH:ubiquinone oxidoreductase subunit B9)
- NDUFC1 (NADH:ubiquinone oxidoreductase subunit C1)
- NDUFC2 (NADH:ubiquinone oxidoreductase subunit C2)
- NDUFS1 (NADH:ubiquinone oxidoreductase core subunit S1)
- NDUFS2 (NADH:ubiquinone oxidoreductase core subunit S2)
- NDUFS3 (NADH:ubiquinone oxidoreductase core subunit S3)
- NDUFS4 (NADH:ubiquinone oxidoreductase subunit S4)
- NDUFS5 (NADH:ubiquinone oxidoreductase subunit S5)
- NDUFS6 (NADH:ubiquinone oxidoreductase subunit S6)
- NDUFS7 (NADH:ubiquinone oxidoreductase core subunit S7)
- NDUFS8 (NADH:ubiquinone oxidoreductase core subunit S8)
- NDUFV1 (NADH:ubiquinone oxidoreductase core subunit V1)
- NDUFV2 (NADH:ubiquinone oxidoreductase core subunit V2)
- NDUFV3 (NADH:ubiquinone oxidoreductase subunit V3)
- NUBPL (NUBP iron-sulfur cluster assembly factor, mitochondrial)
- SCO1 (synthesis of cytochrome C oxidase 1)
- SCO2 (synthesis of cytochrome C oxidase 2)
- SDHA (succinate dehydrogenase complex flavoprotein subunit A)
- SDHB (succinate dehydrogenase complex iron sulfur subunit B)
- SDHD (succinate dehydrogenase complex subunit D)
- SURF1 (SURF1 cytochrome c oxidase assembly factor)
- TACO1 (translational activator of cytochrome c oxidase I)
- TIMMDC1 (translocase of inner mitochondrial membrane domain containing 1)
- TMEM126B (transmembrane protein 126B)
- TMEM186 (transmembrane protein 186)
- TRAP1 (TNF receptor associated protein 1)
- UQCR10 (ubiquinol-cytochrome c reductase, complex III subunit X)
- UQCR11 (ubiquinol-cytochrome c reductase, complex III subunit XI)
- UQCRB (ubiquinol-cytochrome c reductase binding protein)
- UQCRC1 (ubiquinol-cytochrome c reductase core protein 1)
- UQCRC2 (ubiquinol-cytochrome c reductase core protein 2)
- UQCRFS1 (ubiquinol-cytochrome c reductase, Rieske iron-sulfur polypeptide 1)
- UQCRH (ubiquinol-cytochrome c reductase hinge protein)
- UQCRQ (ubiquinol-cytochrome c reductase complex III subunit VII)
